Kinase: NLK (nemo like kinase)
Species: Homo sapiens
Database: KEA3, PhosphoSitePlus 2021 library
Content: substrates from PhosphoSitePlus

Substrates (6):
- FOXO1 (forkhead box O1)
- LEF1 (lymphoid enhancer binding factor 1)
- RPTOR (regulatory associated protein of MTOR complex 1)
- SMAD4 (SMAD family member 4)
- TCF7L2 (transcription factor 7 like 2)
- YAP1 (Yes1 associated transcriptional regulator)
